B cell differentiation (GO:0030183)
Danio rerio, FishEnrichr library GO Biological Process GeneRIF Predicted zscore

Set type: genes predicted for the term from their co-expression with genes already linked to it

Genes (55):
ascl1a, ascl1b, atp2a1, cav3, ccndx, cdh2, col2a1b, col4a5, col4a6, dbx1b, dla, elavl4, en2a, epha4a, evx2, ewsr1a, fezf2, fgfr2, gbx2, gja1b, gsk3ba, hmx1, hoxd4a, irx4a, isl2a,
mab21l1, maptb, mdka, mylpfa, nkx6-1, nkx6-2, notch3, nr2f1a, nr2f2, ntn1b, otpa, otpb, otx2b, pax6a, pitx3, ptf1a, ptmaa, ptmab, robo4, s1pr1, shox, six3b, slc1a2b, slc6a5, tbx2a,
tfap2a, tnnt3a, tox, vax1, vsx1
